microRNA set: Spire1
Species: Mus musculus
Database: miEAA, miRTarBase mature

microRNAs (6):
- mmu-miR-297a-5p
- mmu-miR-9-5p
- mmu-miR-7b-5p
- mmu-miR-181a-5p
- mmu-miR-15a-5p
- mmu-miR-136-5p
